# PMC7403890-mmc3.xlsx-Sheet1-Table S2 Differentially Expressed Up Or Down Regulated Genes FDR 0 05 Fold Change 1 5 In CMML Patient Vs Controls Related To Figures 1 2

Organism: Homo sapiens
Source: Enrichr library Rummagene signatures
Set type: gene sets mined from supplementary tables of open-access papers
Resource: https://rummagene.com/

Labelled up (854):
FURIN, CSF1, TMEM217, CKS2, RASGRP2, LRG1, UBE2E2, CLEC14A, LYST, PIK3R3, FOXM1, STK38L, KLHDC7B, TNNI2, FAAH, SLCO5A1, NFKBID, ABCC6, CSTA, RNASEK, GADD45B, SLC30A1, TPSB2, CENPM, PDK1,
AHDC1, HELZ2, NUF2, MAMDC2, LAMA5, GCA, TRAF4, PIGK, SACK1D, SLC16A1, ITGB7, DENND3, HBD, GLUL, PAQR7, ARPC5L, RASD1, IFIT2, HOMER3, DEGS2, SPTSSA, FABP5, OAS3, RGS16, PLD6,
SLC45A3, PHLDA1, HELB, TMEM217B, ARL5B, MAGOHB, SERINC5, BIRC5, CIITA, WDR86, F12, BICC1, IRF2BPL, MT2A, PTTG3P, TFRC, BHLHE40, ASCL2, CTSG, DUSP5, PPP2R3B, ALOX5AP, NAA38, FAM178B, CD69,
GMNN, POLR2L, NCOA7, F13A1, APOC1, UGT3A2, DLC1, SH2D4A, TP53INP1, NEURL1B, ZC3H4, SCO2, PDCD11, NEURL1, DGAT2, GPR12, KNL1, STX11, ARMH1, CYTH4, PKMYT1, RRM2, CCDC50, STAR, BCL2L14,
SLC1A3, BEND6, ERI2, CTHRC1, PFKFB3, ASPM, PLK1, MANEAL, MIDEAS, MS4A3, MAF, RREB1, KLRG1, RNASE2, NTAQ1, DSC2, EFR3A, ERI1, PIEZO2, VASH1, IL10, TST, TLNRD1, CCND2, TSPAN14,
CDH4, EIF1AX, LDLR, KNOP1, TPD52L1, CITED4, AURKB, GTF2H2C_2, MESP1, FXYD6P3, CCL3L1, NIBAN1, ATP6V1C1, PLCB1, LCN6, PHLDA2, TYROBP, ADGRG3, NUP210, ATAD2, TNFRSF25, SENP5, SETD7, CCL23, SPAG6,
NFIX, DHRS9, PODXL2, LRRC8C, ATP2A1, GTF2H2C, GSTM5, FAM171A1, NFIL3, ANKLE1, CHCHD7, POLR3K, ATP5ME, CACNA2D4, CHRNB1, MX2, SACK1A, MDM2, ADAP1, CDK1, SFMBT2, RSAD2, CEBPA, LSP1, RCCD1,
HBEGF, RUNX1, TAF13, GALNT14, CCL15, LPAR2, GNG2, MFAP4, CISH, BCL2, PLD1, B3GNT7, PLPPR3, SMYD2, RUNX2, GPC3, WFDC1, FABP5P3, ENAH, NUDT11, ADM, PIM1, IL15RA, GAS7, AIF1L,
JDP2, SLC38A1, SOCS3, CAMK2D, DMC1, SFT2D1, ZNF367, ADGRA2, CHEK1, CD7, RGS1, B3GNT2, MYL4, RFC3, GON7, SPAST, GBP1, CEBPD, SEMA7A, SLC2A14, PF4V1, ASF1B, ZGRF1, MGST1, APOL6,
CD96, CCL5, IFITM3, SGO1, CCNJ, SAMHD1, FLNA, ADD2, GBP2, GBP7, OSM, TOP2A, ANGPT2, GINS1, GALNT3, CCNA2, MRPL33, TRIM25, NOP2, HTRA3, MKI67, PTTG1, RAB31, SUCNR1, ZEB2,
ATP11A, NUP50, IL17RA, DTX3L, PRC1, CHST2, PAG1, CD83, JAG1, SH3RF1, CRABP1, TSLP, TXNDC16, IGFBP2, IGFBP7, PLIN2, KIF1B, UPF2, LY6E, GNPDA1, KCNJ12, CLEC11A, WDR41, NMT1, ITPR2,
RPS4X, P2RY2, RRAS2, SLC7A5, RAB20, IMMP1L, MAN1A1, INAFM1, NPW, ITGAX, TMEM116, DUSP2, RBM38, S100A9, GTF2H2, JMJD6, KBTBD11, HES6, DDAH1, RCBTB2, CD38, AEN, SLC12A2, CSRNP1, MNDA,
RAB44, HS6ST1, FBRSL1, PRAM1, H2AZ1, CYP4V2, IRGQ, MPST, LCT, TTC7A, DNMT1, NAB2, VWF, TRIB2, FAM107B, FARP1, UBE2C, IFIT1, ASAP1, SEC61A2, ZNF704, SYNGR1, TRH, NDC80, SATB1,
MICAL2, ARHGEF10, SPON1, SPNS3, FCGR1A, HAGHL, ACY3, HAPLN3, SLC4A4, MAP3K8, TLR2, EPSTI1, ANKRD13D, KYNU, PRDM8, LAX1, PIM3, BRI3BP, NDRG1, APOLD1, CDKN3, GGA2, JUNB, LATS2, CCNE1,
SLC4A7, BOLA2, PTPRE, HVCN1, METRNL, CPD, MTERF3, CACNB4, DTL, NEU4, TK1, FAM91A1, IRF7, SLC15A4, FANCI, IFIT1B, SERPINB8, SYNE3, SH3PXD2A, IL6R, CXCL10, BOLA2B, ST18, LITAF, ANXA2P2,
XAF1, PARP14, NLN, DPEP3, ADAMTSL4, CIP2A, GRPEL1, DENND10P1, MYL11, ZAP70, DOCK5, NT5DC2, USP9Y, MTHFD2, CCL3L3, SCD, FBXO22, IER3, FASN, KIAA1958, WT1, KDM5D, TESC, SLCO4A1, FUOM,
GFI1, KCNJ18, PTPN14, GOLM1, CGAS, CDCA7, NUSAP1, AQP3, SCN3A, PPBP, CSF3R, TNFRSF10A, HBB, APOA1, AP3S1, NLRC5, RTN4R, MBOAT2, KPNA2, RHOU, BRCA2, FANCL, UTY, NETO2, NDUFA3,
CCL4L1, KDM6B, AK5, MND1, CRIP1, NECTIN1, TSPOAP1, LGALS1, MRC2, MXD1, CXCL1, CPA3, DDX3Y, FOSL1, CD6, PRKCD, ADGRE5, GPRC5C, UBE2T, BTG2, TMPRSS9, WRN, TMEM176A, SNORC, ATAD3B,
RAPGEF6, RNF212, RAD51AP1, PROK2, IL1RAP, CHSY1, CNRIP1, UMODL1, SLC27A2, ARL4C, SLC25A44, BMAL2, PCBP3, RNASE6, CORO2A, HMMR, PARPBP, FANCD2, SPON2, MEF2A, EIF1AY, ANPEP, TUBB6, IRF1, TAP1,
TSLIG3A, FARSA, PIM2, AGTRAP, PAK1, KCNMB1, TASL, DEPP1, AUNIP, STARD4, LMNB1, CD9, PLXNB2, GOLT1B, IDH1, COTL1, MIDN, DSN1, FANCB, SOCS1, NKG7, S100A16, JARID2, ARID3A, FKBP5,
SH2D1A, CLSPN, LNPK, ATP8B4, PDE9A, MTARC1, MT1X, USF1, DAPL1, IL2RG, SHCBP1, IER5, BCL3, ICAM1, SMCO4, KNSTRN, ZWINT, PRX, ABCA7, GADD45G, MKNK1, SCGB3A1, OCLN, HBQ1, CPVL,
CLEC12A, NMU, ZNF516, AP1S3, HAL, RNASE3, NOVA1, IGLL1, CD320, EVPL, UVRAG, TMEM51, MS4A6A, PITPNM1, BLNK, PLK3, SHLD2, SLF2, AMN, ADGRE2, GBP3, PET100, JPT1, ISG15, TAF4B,
ARRDC1, CCL4, PXDN, KLF1, ATAD3C, SLC25A37, EMILIN2, TCEA3, UBASH3B, EPCAM, TMSB15A, GPN3, SPC24, IFIT3, MAP1LC3B2, TSPAN5, HAVCR2, PTH2R, BCL2A1, NRXN2, CD180, NUP214, S100Z, FBLN5, HLX,
ATF3, MAP1LC3B, TNFRSF10C, PTGS2, CCL18, CDCA5, RASSF4, POLE2, ATAD3A, PINLYP, PRDM1, CFD, RECQL4, SLC1A5, B3GAT2, CTNNAL1, IFI44, OIP5, RFC4, TNFRSF10D, SAYSD1, REEP3, SLC2A5, PNMT, MDFI,
CD48, SLC25A19, CEBPE, FAM184B, CPNE7, NRROS, CSF2RB, ARHGAP11A, PACC1, CCL25, DOK2, TNNT1, MAFF, TNFAIP2, MTFP1, MRM2, BCL6, CBX4, ID3, LRRC14, TIFA, ADGRG5, P2RX5, MYO1F, IL2RA,
DHRS3, FAM161A, PLAU, NXT1, ELANE, UGT3A1, KIF15, SNN, MAP4K4, NUDT10, STAT1, CDC42EP3, ISG20, FNDC3B, RXFP1, IGLL5, FYB1, ESCO2, MED13L, ZBTB43, NRIP3, CXCL2, GGH, SPRY1, HAMP,
CPAP, PTTG2, NFKBIE, PDLIM1, GBP5, CKAP2L, DGKG, SPINK4, SBNO2, VMP1, NSUN6, IGFBP6, CHN2, MMEL1, GBP4, IFITM1, CSF1R, TIMM10, RAB5IF, CNN3, PHF19, WDR62, MXRA7, TAP2, IL17RE,
MVB12B, S100A10, ORC6, SLC2A3, SH2D2A, CST7, ASRGL1, AFF3, CCSAP, SDC4, KLF10, SERPINB10, SMC6, KPTN, MS4A2, KLF16, SPAG17, ALAS1, DBP, ID2, SELPLG, CXCL3, TPSAB1, COX17, HS3ST1,
PLAUR, IL12RB1, BIK, NR4A1, CEP152, OAF, PELI1, HDC, CSGALNACT1, MTSS1, CMPK2, GTSF1, SNAI1, TNFRSF4, CDKN1A, ARC, RNF213, LRR1, MAPKAPK2, EPB41L2, FXYD6, ANXA2, NINJ1, BATF, ABHD17C,
FCGR1BP, KCNE3, CLDN10, NRG4, GPT2, ZMAT3, DENND10, LDLRAD4, CENPN, DENND1A, MYBL2, CENPA, DHCR24, DDIT4, MTMR6, MX1, FBLN1, TNFRSF18, LGALS3BP, HGF, SHD, NT5DC3, TNFSF13B, ACOT7, DPF1,
BCOR, KHDRBS3, TRMT11, SAT1, LYZ, MS4A6E, SLC67A1, PMAIP1, BAIAP2, ATOX1, TMSB4X, CDCA8, CCDC169, PF4, PRTN3, HSH2D, HCST, EPHB6, PPP1R14A, CALHM6, LPAR6, ITPRIPL2, PTPN5, AFMID, FGF13,
SLC5A3, RAD51, ETS1, HCK, EDEM1, MOK, OASL, TENT5A, CCNB2, SDF2L1, GSTM1, SPRY2, CLEC7A, CCDC3, STK24, CDCA4, NFKBIA, MCM10, TMEM238, GPR171, CDYL, ATP13A3, CD84, RASGRP3, ST3GAL4,
LY86, TFR2, CCL3, SPARC, LRP8, PPIF, DNAJC12, TRIB1, MAPK6, MINPP1, TM4SF1, TNFRSF10B, CEBPB, BMF, RHOV, SLC31A2, RAB7B, CCNB1, CRPPA, ITPRIP, NLRP3, CCL4L2, IRF8, TNFSF10, PDE3B,
FBXO45, KCNK5, MPO, KCNH2, NUP153, LCK, ABHD3, ITGB2, RAB32, CENPU, KIT, DLGAP3, CCNE2, HPGD, HRH2, NEDD9, PCLAF, UBXN8, IRF9, IL10RA, PYHIN1, COCH, RGCC, AAK1, CYP4F3,
ANKRD27, ABHD12B, SPESP1, ATP10A

Study: PMC7403890
